Relations of Homo sapiens APOA4 in curated interaction databases, through Pathway Commons

APOA4 interacts with ADGRG2 (HPRD) [PMID 15174051]; ADRA1B (HPRD) [PMID 15174051]; AGA (HPRD) [PMID 15174051]; AGTRAP (IntAct/BioGRID) [PMID 32296183]; AHSG (HPRD) [PMID 15174051]; ALB (IntAct/BioGRID/HPRD) [PMID 15174051]; AMPD3 (HPRD) [PMID 15174051]; AP1M1 (HPRD) [PMID 15174051]; AP4E1 (HPRD) [PMID 15174051]; APOA1 (HPRD) [PMID 15174051]; APOA2 (HPRD) [PMID 15174051]; APOC1 (HPRD) [PMID 15174051]; APOC2 (HPRD) [PMID 15174051]; APOC3 (HPRD) [PMID 15174051]; APOE (HPRD) [PMID 15174051]; APP (BioGRID) [PMID 22528093]; ATM (HPRD) [PMID 15174051]; BBC3 (HPRD) [PMID 15174051]; CABLES1 (HPRD) [PMID 15174051]; CAMTA1 (HPRD) [PMID 15174051]; CASP6 (IntAct) [PMID 32814053]; CDC45 (HPRD) [PMID 15174051]; CDCP1 (HPRD) [PMID 15174051]; CEP44 (HPRD) [PMID 15174051]; CFB (HPRD) [PMID 15174051].
APOA4 interacts with CFD (HPRD) [PMID 15174051]; CFH (HPRD) [PMID 15174051]; CHKB (HPRD) [PMID 15174051]; CLCA2 (HPRD) [PMID 15174051]; CMTM4 (IntAct/BioGRID) [PMID 32296183]; CMTM5 (IntAct/BioGRID) [PMID 32296183]; CNOT1 (HPRD) [PMID 15174051]; CRB1 (HPRD) [PMID 15174051]; CROT (HPRD) [PMID 15174051]; CST3 (HPRD) [PMID 15174051]; CTSL (HPRD) [PMID 15174051]; DCD (HPRD) [PMID 15174051]; DERL1 (HPRD) [PMID 15174051]; DGKG (HPRD) [PMID 15174051]; DICER1 (HPRD) [PMID 15174051]; DMD (HPRD) [PMID 15174051]; F2 (HPRD) [PMID 15174051]; F7 (HPRD) [PMID 15174051]; FGA (HPRD) [PMID 15174051]; FN1 (HPRD) [PMID 15174051]; GABBR1 (HPRD) [PMID 15174051]; GARIN5B (HPRD) [PMID 15174051]; GCN1 (HPRD) [PMID 15174051]; GDPD1 (IntAct/BioGRID) [PMID 26186194, 28514442, 33961781]; GFAP (HPRD) [PMID 15174051].
APOA4 interacts with GJC2 (HPRD) [PMID 15174051]; GNG8 (BioGRID) [PMID 33961781]; GPLD1 (BioGRID/HPRD) [PMID 11254757]; GRAP2 (HPRD) [PMID 15174051]; GSN (HPRD) [PMID 15174051]; HP (HPRD) [PMID 15174051]; HPX (HPRD) [PMID 15174051]; HSP90AA1 (BioGRID) [PMID 31273033]; IGDCC4 (HPRD) [PMID 15174051]; IGHG1 (HPRD) [PMID 15174051]; IGKC (HPRD) [PMID 15174051]; ITGA2 (HPRD) [PMID 15174051]; ITGB5 (HPRD) [PMID 15174051]; ITIH1 (HPRD) [PMID 15174051]; JARID2 (HPRD) [PMID 15174051]; KCNMA1 (HPRD) [PMID 15174051]; KLK10 (BioGRID) [PMID 33961781]; KLK3 (HPRD) [PMID 15174051]; KRT1 (HPRD) [PMID 15174051]; KRT10 (HPRD) [PMID 15174051]; KRT13 (HPRD) [PMID 15174051]; KRT14 (HPRD) [PMID 15174051]; KRT16 (HPRD) [PMID 15174051]; KRT5 (HPRD) [PMID 15174051]; KRT6A (HPRD) [PMID 15174051].
APOA4 interacts with KRT6B (HPRD) [PMID 15174051]; KRT9 (HPRD) [PMID 15174051]; LAT (HPRD) [PMID 15174051]; LDB3 (HPRD) [PMID 15174051]; LRRK2 (IntAct) [PMID 31046837]; MAGEA6 (IntAct/BioGRID) [PMID 32296183]; MBNL1 (BioGRID) [PMID 33961781]; MIA2 (HPRD) [PMID 15174051]; MYL4 (HPRD) [PMID 15174051]; NCOA3 (HPRD) [PMID 15174051]; NLRC4 (HPRD) [PMID 15174051]; NPHS1 (HPRD) [PMID 15174051]; NR1D1 (IntAct) [PMID 24311788]; OBSL1 (HPRD) [PMID 15174051]; OR2T6 (HPRD) [PMID 15174051]; OR3A2 (HPRD) [PMID 15174051]; OR8D2 (HPRD) [PMID 15174051]; PALB2 (HPRD) [PMID 15174051]; PCDH1 (HPRD) [PMID 15174051]; PCED1B (HPRD) [PMID 15174051]; PDE4B (HPRD) [PMID 15174051]; PDZRN4 (HPRD) [PMID 15174051]; PEG3 (HPRD) [PMID 15174051]; PF4V1 (HPRD) [PMID 15174051]; PHF11 (BioGRID) [PMID 33961781].
APOA4 interacts with PLA2G4F (HPRD) [PMID 15174051]; PLAG1 (HPRD) [PMID 15174051]; POU6F2 (HPRD) [PMID 15174051]; PPBP (HPRD) [PMID 15174051]; PRG4 (HPRD) [PMID 15174051]; PRSS3 (HPRD) [PMID 15174051]; QTRT2 (HPRD) [PMID 15174051]; RANBP2 (HPRD) [PMID 15174051]; RANBP3 (HPRD) [PMID 15174051]; RESF1 (HPRD) [PMID 15174051]; RLF (HPRD) [PMID 15174051]; RYR2 (HPRD) [PMID 15174051]; SACS (HPRD) [PMID 15174051]; SCAF1 (HPRD) [PMID 15174051]; SCN5A (HPRD) [PMID 15174051]; SEC61B (HPRD) [PMID 15174051]; SEMA6C (HPRD) [PMID 15174051]; SERPING1 (HPRD) [PMID 15174051]; SETX (HPRD) [PMID 15174051]; SGO2 (HPRD) [PMID 15174051]; SH3BP5 (HPRD) [PMID 15174051]; SH3GLB1 (IntAct) [PMID 32814053]; SLA2 (HPRD) [PMID 15174051]; SLC1A5 (HPRD) [PMID 15174051]; SLC25A13 (HPRD) [PMID 15174051].
APOA4 interacts with SLC9A8 (HPRD) [PMID 15174051]; SNX27 (IntAct/BioGRID) [PMID 28514442, 33961781]; SORBS3 (HPRD) [PMID 15174051]; SOX2 (BioGRID) [PMID 34732716]; SPAST (HPRD) [PMID 15174051]; SPATA31A7 (HPRD) [PMID 15174051]; ST13 (HPRD) [PMID 15174051]; ST6GALNAC6 (BioGRID) [PMID 33961781]; TEX101 (IntAct/BioGRID) [PMID 30097533]; THRAP3 (HPRD) [PMID 15174051]; TIAM1 (HPRD) [PMID 15174051]; TLN2 (HPRD) [PMID 15174051]; TMEM115 (HPRD) [PMID 15174051]; TRAPPC11 (HPRD) [PMID 15174051]; TSC22D1 (HPRD) [PMID 15174051]; TTN (HPRD) [PMID 15174051]; TTPAL (HPRD) [PMID 15174051]; TTR (HPRD) [PMID 15174051]; UBE2U (BioGRID) [PMID 33961781]; ZNF232 (HPRD) [PMID 15174051]; ZNF292 (HPRD) [PMID 15174051].